Cell type: Macrophage, Blood, Intrahepatic Cholangiocarcinoma
Species: Homo sapiens
Database: CellMarker 2.0
Cell Ontology: CL:0000235
Papers: CAFs shape myeloid-derived suppressor cells to promote stemness of intrahepatic cholangiocarcinoma through 5-lipoxygenase. Hepatology (Baltimore, Md.) 2021 (PMID 34387870)
Tissue: Blood
Condition: Intrahepatic Cholangiocarcinoma

Marker genes (2):
- HLA-DR: experiment (PMID 34387870)
- CD163 (CD163 molecule): experiment (PMID 34387870)
